Organism: Homo sapiens
Source: Enrichr library PFOCR Pathways 2023
Set type: genes read from a pathway figure of a published paper
Resource: https://pfocr.wikipathways.org/

Genes (9):
APP, ATOX1, ATP7A, BDNF, CCS, COX17, PAM, SOD1, SOD3

Set: PMC3926505 F1
Study: PMC3926505
